dilated cardiomyopathy 2A
Xenopus tropicalis, Alliance of Genome Resources disease annotations

A dilated cardiomyopathy that has material basis in mutation in the TNNI3 gene on chromosome 19q13.

Identifier: DOID:0110460
Synonyms: CARDIOMYOPATHY, CONGESTIVE, AUTOSOMAL RECESSIVE; CMD2A
Parent terms: is a autosomal recessive disease; is a dilated cardiomyopathy
Evidence codes: IEA electronic annotation

Associated genes (1):
- tnni3 (troponin I3, cardiac type): implicated via orthology, IEA based on TNNI3 (Hsa)
